loperamide TTD 00009023
Homo sapiens, Enrichr library DSigDB

Set type: genes related to a drug: targets, kinase assay hits, perturbation signatures and literature links
Resource: http://tanlab.ucdenver.edu/DSigDB/DSigDBv1.0/

Genes (12):
- OPRD1 (opioid receptor delta 1)
- TP53 (tumor protein p53)
- TEK (TEK receptor tyrosine kinase)
- TDP1 (tyrosyl-DNA phosphodiesterase 1)
- PDE4B (phosphodiesterase 4B)
- TSHR (thyroid stimulating hormone receptor)
- CYP19A1 (cytochrome P450 family 19 subfamily A member 1)
- STK33 (serine/threonine kinase 33)
- AR (androgen receptor)
- MTOR (mechanistic target of rapamycin kinase)
- CYP3A4 (cytochrome P450 family 3 subfamily A member 4)
- CYP2D6 (cytochrome P450 family 2 subfamily D member 6 (gene/pseudogene))
